Organism: Homo sapiens
Source: miEAA, miRPathDB GO Biological process mature

microRNAs (1):
hsa-miR-21-5p

microRNA set: negative regulation of peptidyl-cysteine S-nitrosylation
